negative regulation by host of viral glycoprotein metabolic process
Mus musculus, miEAA, miRPathDB GO Biological process mature

microRNAs (1):
- mmu-miR-133b-3p
